Organism: Caenorhabditis elegans
Source: WormEnrichr library GO Biological Process AutoRIF
Set type: genes linked to the term through PubMed papers that mention both

Genes (101):
- bar-1 (Beta-catenin/armadillo-related protein 1)
- bed-3 (Zinc finger BED domain-containing protein 3)
- cbp-1 (Protein cbp-1)
- cdc-42 (Cell division control protein 42 homolog)
- cdk-4 (Cyclin-dependent kinase 4 homolog)
- cdk-8 (Cyclin-dependent kinase 8)
- ced-10 (Ras-related protein ced-10)
- ceh-13 (Homeobox protein ceh-13)
- cic-1 (Cyclin-C)
- cwn-1 (Protein Wnt-1)
- cwn-2 (Protein Wnt-2)
- cyb-3 (G2/mitotic-specific cyclin-B3)
- cyd-1 (G1/S-specific cyclin-D)
- cye-1 (G1/S-specific cyclin-E)
- daf-16 (Forkhead box protein O)
- dbl-1 (Protein dbl-1)
- dlk-1 (Mitogen-activated protein kinase kinase kinase dlk-1)
- dpy-22 (Mediator of RNA polymerase II transcription subunit 12)
- dsl-1 (Delta-like protein dsl-1)
- egl-13 (HMG box domain-containing protein;Transcription factor egl-13)
- egl-17 (uncharacterized protein)
- egl-18 (Putative transcription factor egl-18)
- egl-20 (Protein Wnt)
- egl-26 (Egg-laying defective protein 26)
- egl-38 (Paired box protein 5 homolog)
- egl-43 (Zinc finger protein egl-43)
- elt-6 (Transcription factor elt-6)
- eor-1 (C2H2-type domain-containing protein;Zinc finger protein)
- eor-2 (EOR-2)
- erm-1 (Moesin/ezrin/radixin homolog 1)
- fbf-1 (Fem-3 mRNA-binding factor 1)
- fbf-2 (Fem-3 mRNA-binding factor 2)
- fos-1 (Transcription factor fos-1)
- glr-1 (Glutamate receptor 1)
- him-4 (EGF-like domain-containing protein;Ig-like domain-containing protein)
- hop-1 (Presenilin hop-1)
- hpl-2 (Chromobox protein homolog hpl-2)
- ipla-1 (Intracellular phospholipase A1)
- ksr-1 (Kinase suppressor of Ras A)
- lag-1 (Suppressor of hairless protein homolog)
- lag-2 (Protein lag-2)
- let-19 (Mediator of RNA polymerase II transcription subunit 13)
- let-23 (Receptor tyrosine-protein kinase let-23;receptor protein-tyrosine kinase)
- let-502 (Rho-associated protein kinase let-502)
- let-60 (Ras protein let-60)
- lin-1 (ETS domain-containing protein)
- lin-12 (lin-12/Notch intracellular domain)
- lin-14 (Protein lin-14)
- lin-15A (Protein lin-15A)
- lin-17 (Frizzled-4)
- lin-25 (Protein lin-25)
- lin-26 (Transcription factor lin-26)
- lin-3 (EGF-like domain-containing protein;Protein lin-3)
- lin-31 (Protein lin-31)
- lin-39 (Homeobox protein lin-39)
- lin-40 (DIOX_N domain-containing protein;ELM2 domain-containing protein)
- lin-44 (Abnormal cell lineage protein 44)
- lin-45 (Raf homolog serine/threonine-protein kinase)
- lin-56 (Protein lin-56)
- lin-8 (Protein lin-8)
- mab-5 (Homeobox protein mab-5)
- mes-4 (Histone-lysine N-methyltransferase mes-4)
- mett-10 (U6 small nuclear RNA (adenine-(43)-N(6))-methyltransferase)
- mig-1 (Frizzled-4)
- mig-14 (Protein wntless homolog)
- mig-2 (Ras-related C3 botulinum toxin substrate 1;Signal recognition particle protein)
- mls-1 (T-box transcription factor mls-1)
- mom-2 (Protein mom-2)
- mom-5 (Protein mom-5)
- mpk-1 (Mitogen-activated protein kinase mpk-1)
- ndk-1 (Nucleoside diphosphate kinase)
- nhr-43 (Nuclear hormone receptor family member nhr-43)
- nhr-67 (Nuclear hormone receptor family member nhr-67)
- osm-11 (Notch ligand osm-11)
- pax-2 (Paired box protein 2 homolog)
- pax-3 (Paired box protein 3 homolog)
- pgl-1 (Guanyl-specific ribonuclease pgl-1)
- plx-1 (Sema domain-containing protein)
- pop-1 (Protein pop-1)
- puf-8 (PUM-HD domain-containing protein)
- rho-1 (Ras-like GTP-binding protein rhoA)
- sel-11 (E3 ubiquitin-protein ligase hrd-1)
- sel-12 (Presenilin sel-12)
- sel-8 (Protein lag-3)
- sem-4 (Spalt-like protein sem-4)
- sem-5 (Sex muscle abnormal protein 5)
- smp-1 (Sema domain-containing protein;Semaphorin-1A)
- sos-1 (Son of sevenless homolog)
- sur-2 (Mediator of RNA polymerase II transcription subunit 23)
- sur-6 (Serine/threonine-protein phosphatase 2A regulatory subunit sur-6)
- tbx-43 (T-box domain-containing protein)
- tbx-9 (T-box transcription factor tbx-9)
- unc-37 (Transcription factor unc-37)
- unc-40 (Netrin receptor unc-40)
- unc-6 (Netrin unc-6)
- unc-73 (CRAL-TRIO domain-containing protein;DH domain-containing protein;Rho guanine nucleotide exchange factor 26;Triple functional domain protein)
- vab-23 (C4H2-type domain-containing protein)
- vab-7 (Homeobox protein vab-7)
- zfp-1 (Zinc finger protein zfp-1)
- zmp-1 (Matrix metalloproteinase-A)
- ztf-17 (Zinc finger transcription factor family protein 17)

Gene set: vulval cell fate specification (GO:0072327)
